Organism: Homo sapiens
Source: Gene Ontology annotations
Aspect: biological process
Evidence codes: IBA biological aspect of ancestor; IDA direct assay; IEA electronic annotation; IMP mutant phenotype; ISS sequence or structural similarity; NAS non-traceable author statement; TAS traceable author statement

Genes annotated directly (23):
- ALOX12: involved in, IDA PMID:1851637; IDA PMID:8319693; ISS; IBA; 1 more
- ALOX12B: involved in, IMP PMID:15629692; ISS; IBA; IEA
- ALOX15: involved in, IDA PMID:17052953; IDA PMID:1944593; IDA PMID:24282679; NAS PMID:3202857; 3 more
- ALOX15B: involved in, IDA PMID:10542053; IDA PMID:10625675; IDA PMID:24282679; IDA PMID:24497644; 4 more
- ALOXE3: involved in, IDA PMID:12881489; IDA PMID:17045234; IBA; IEA
- CYP1B1 (cytochrome P450 family 1 subfamily B member 1): involved in, IDA PMID:15258110; IEA
- CYP4A11 (cytochrome P450 family 4 subfamily A member 11): involved in, IDA PMID:10660572; IBA; IEA
- CYP4F11 (cytochrome P450 family 4 subfamily F member 11): involved in, IBA; IEA
- CYP4F12 (cytochrome P450 family 4 subfamily F member 12): involved in, ISS; IBA; IEA
- CYP4F2 (cytochrome P450 family 4 subfamily F member 2): involved in, IDA PMID:10660572; IBA; IEA
- CYP4F3 (cytochrome P450 family 4 subfamily F member 3): involved in, IBA; IEA
- CYP4Z1 (cytochrome P450 family 4 subfamily Z member 1): involved in, IDA PMID:29018033
- DAGLA (diacylglycerol lipase alpha): involved in, IDA PMID:14610053; TAS; IBA; IEA
- DAGLB (diacylglycerol lipase beta): involved in, IDA PMID:14610053; TAS; IBA; IEA
- EPHX1 (epoxide hydrolase 1): involved in, IDA PMID:24958911; IBA
- GPX1 (glutathione peroxidase 1): involved in, IDA PMID:11115402; IEA
- GPX4 (glutathione peroxidase 4): involved in, IDA PMID:11115402
- MGLL (monoglyceride lipase): involved in, TAS; ISS
- PLA2G10 (phospholipase A2 group X): involved in, NAS PMID:18511424
- PLA2G4A (phospholipase A2 group IVA): involved in, TAS PMID:19718435; IDA PMID:7794891; IEA
- PLA2G4B (phospholipase A2 group IVB): involved in, NAS PMID:10085124
- PLA2G4C (phospholipase A2 group IVC): involved in, NAS PMID:10085124
- PNPLA8 (patatin like domain 8, phospholipase A2): involved in, IDA PMID:10833412; IDA PMID:15695510; IDA PMID:28442572; IBA

Genes annotated directly: involved in, IBA (5):
- CYP4A22 (cytochrome P450 family 4 subfamily A member 22)
- CYP4F8 (cytochrome P450 family 4 subfamily F member 8)
- CYP2D6 (cytochrome P450 family 2 subfamily D member 6 (gene/pseudogene))
- ALOX5
- CYP2D7 (cytochrome P450 family 2 subfamily D member 7 (gene/pseudogene))

Genes annotated directly: involved in, TAS (5):
ABHD12, ABHD6, FAAH, FAAH2, AWAT1

Genes annotated directly: involved in, IEA (7):
- CYP2C9 (cytochrome P450 family 2 subfamily C member 9)
- CYP2U1 (cytochrome P450 family 2 subfamily U member 1)
- CYP2J2 (cytochrome P450 family 2 subfamily J member 2)
- CYP2C8 (cytochrome P450 family 2 subfamily C member 8)
- CYP1A2 (cytochrome P450 family 1 subfamily A member 2)
- MGST3 (microsomal glutathione S-transferase 3)
- PLA2G2F (phospholipase A2 group IIF)

Further genes annotated to more specific terms (21):
- CYP2S1 (cytochrome P450 family 2 subfamily S member 1)
- CYP1A1 (cytochrome P450 family 1 subfamily A member 1)
- PTGES3 (prostaglandin E synthase 3)
- PRXL2B (peroxiredoxin like 2B)
- PTGES2 (prostaglandin E synthase 2)
- CYP2E1 (cytochrome P450 family 2 subfamily E member 1)
- PTGS1 (prostaglandin-endoperoxide synthase 1)
- HPGDS (hematopoietic prostaglandin D synthase)
- PTGDS (prostaglandin D2 synthase)
- CYP2C18 (cytochrome P450 family 2 subfamily C member 18)
- CYP2F1 (cytochrome P450 family 2 subfamily F member 1)
- PTGES (prostaglandin E synthase)
- PTGIS (prostaglandin I2 synthase)
- PTGS2 (prostaglandin-endoperoxide synthase 2)
- CYP2B6 (cytochrome P450 family 2 subfamily B member 6)
- CYP2C19 (cytochrome P450 family 2 subfamily C member 19)
- CYP2A6 (cytochrome P450 family 2 subfamily A member 6)
- CYP2A7 (cytochrome P450 family 2 subfamily A member 7)
- CTHRC1 (collagen triple helix repeat containing 1)
- SIGMAR1 (sigma receptor chaperone 1)
- CYP2A13 (cytochrome P450 family 2 subfamily A member 13)

GO term: arachidonate metabolic process
The chemical reactions and pathways involving arachidonic acid, a straight chain fatty acid with 20 carbon atoms and four double bonds per molecule. Arachidonic acid is the all-Z-(5,8,11,14)-isomer.
Identifier: GO:0019369
Synonyms: arachidonic acid metabolic process; arachidonic acid metabolism
Parent terms: is a long-chain fatty acid metabolic process; is a icosanoid metabolic process; is a unsaturated fatty acid metabolic process; is a olefinic compound metabolic process
Child terms with annotated genes: cyclooxygenase pathway (11); epoxygenase P450 pathway (18); omega-hydroxylase P450 pathway (11)
